# umod

Organism: Homo sapiens
Source: Harmonizome dataset GeneRIF Biological Term Annotations
Set type: biological term
Association: gene-biological term associations from literature-supported statements describing functions of genes
Measurement: association by literature curation

uromodulin. The protein encoded by this gene is the most abundant protein in mammalian urine under physiological conditions. Its excretion in urine follows proteolytic cleavage of the ectodomain of its glycosyl phosphatidylinosital-anchored counterpart that is situated on the luminal cell surface of the loop of Henle. This protein may act as a constitutive inhibitor of calcium crystallization in renal fluids. Excretion of this protein in urine may provide defense against urinary tract infections caused by uropathogenic bacteria. Defects in this gene are associated with the renal disorders medullary cystic kidney disease-2 (MCKD2), glomerulocystic kidney disease with hyperuricemia and isosthenuria (GCKDHI), and familial juvenile hyperuricemic nephropathy (FJHN). Alternative splicing of this gene results in multiple transcript variants. [provided by RefSeq, Jul 2013] (NCBI Entrez Gene Database, 7369)

Genes (3):
UMOD, GCKR, SHROOM3
